Organism: Homo sapiens
Source: miEAA, miRTarBase mature

microRNAs (36):
hsa-miR-106b-5p, hsa-miR-17-5p, hsa-miR-208a-5p, hsa-miR-208b-5p, hsa-miR-20a-5p, hsa-miR-20b-5p, hsa-miR-222-3p, hsa-miR-24-3p, hsa-miR-2681-5p, hsa-miR-30a-5p, hsa-miR-3124-3p, hsa-miR-3140-3p, hsa-miR-3160-5p, hsa-miR-320a-3p, hsa-miR-320b, hsa-miR-320c, hsa-miR-320d, hsa-miR-3667-3p, hsa-miR-3680-5p, hsa-miR-412-3p, hsa-miR-4429, hsa-miR-4659a-3p, hsa-miR-4659b-3p, hsa-miR-4777-3p, hsa-miR-483-3p,
hsa-miR-488-5p, hsa-miR-508-5p, hsa-miR-519d-3p, hsa-miR-5579-3p, hsa-miR-6507-5p, hsa-miR-6754-3p, hsa-miR-6794-3p, hsa-miR-6837-3p, hsa-miR-6868-3p, hsa-miR-6875-3p, hsa-miR-93-5p

microRNA set: MAK16
